COLO-800
Homo sapiens, Harmonizome dataset COSMIC Cell Line Gene CNV Profiles

Set type: cell line
Association: gene-cell line associations by copy number variation of gene across cell lines
Measurement: copy number variation by microarray

Low copy number (3):
- MAP4K3 (mitogen-activated protein kinase kinase kinase kinase 3)
- LOC728730
- CES1P1 (carboxylesterase 1 pseudogene 1)
